Il18r1
Mus musculus, miEAA, miRTarBase mature

microRNAs (26):
- mmu-miR-1187
- mmu-miR-1188-5p
- mmu-miR-1198-5p
- mmu-miR-140-5p
- mmu-miR-297a-5p
- mmu-miR-297b-5p
- mmu-miR-297c-5p
- mmu-miR-30a-5p
- mmu-miR-30b-5p
- mmu-miR-30c-5p
- mmu-miR-30d-5p
- mmu-miR-30e-5p
- mmu-miR-329-3p
- mmu-miR-362-3p
- mmu-miR-384-5p
- mmu-miR-466a-5p
- mmu-miR-466d-5p
- mmu-miR-466e-5p
- mmu-miR-466i-3p
- mmu-miR-466i-5p
- mmu-miR-466k
- mmu-miR-466l-5p
- mmu-miR-466p-5p
- mmu-miR-511-3p
- mmu-miR-675-3p
- mmu-miR-876-3p
